Organism: Homo sapiens
Source: miEAA, miRPathDB GO Molecular function mature

microRNAs (20):
hsa-let-7b-3p, hsa-miR-148a-3p, hsa-miR-152-3p, hsa-miR-155-5p, hsa-miR-181a-5p, hsa-miR-215-5p, hsa-miR-222-3p, hsa-miR-24-1-5p, hsa-miR-24-2-5p, hsa-miR-31-5p, hsa-miR-3175, hsa-miR-323a-3p, hsa-miR-4652-3p, hsa-miR-4700-3p, hsa-miR-4743-3p, hsa-miR-503-5p, hsa-miR-515-3p, hsa-miR-519e-3p, hsa-miR-6805-5p, hsa-miR-96-5p

microRNA set: protein serine/threonine kinase inhibitor activity
